trehalose transport
Saccharomyces cerevisiae S288C, Gene Ontology annotations

The directed movement of trehalose into, out of or within a cell, or between cells, by means of some agent such as a transporter or pore. Trehalose is a disaccharide that consists of two molecules of glucose and is isomeric with sucrose.

Identifier: GO:0015771
Parent terms: is a disaccharide transport
Aspect: biological process
Evidence codes: IDA direct assay; IMP mutant phenotype

Genes annotated directly (2):
- ATH1 (alpha,alpha-trehalase ATH1): involved in, IMP PMID:19016884
- MAL11 (alpha-glucoside permease): involved in, IDA PMID:12702465
